Organism: Mus musculus
Source: RegNetwork

Targets (4):
Tbx21 Msx1 Osr2 Hoxa1

Regulator: Pax9 (paired box 9)
